# GO0005721 centromeric heterochromatin

Organism: Homo sapiens
Source: miEAA, miRWalk GO mature

microRNAs (38):
hsa-miR-29b-3p, hsa-miR-769-5p, hsa-miR-126-3p, hsa-miR-7-5p, hsa-miR-193b-3p, hsa-miR-140-5p, hsa-let-7c-5p, hsa-miR-301b-3p, hsa-miR-505-5p, hsa-let-7e-5p, hsa-miR-30a-5p, hsa-miR-484, hsa-miR-423-3p, hsa-miR-1260b, hsa-miR-185-5p, hsa-miR-21-5p, hsa-miR-26a-5p, hsa-miR-142-3p, hsa-miR-342-3p, hsa-miR-148b-3p, hsa-miR-100-5p, hsa-miR-124-3p, hsa-miR-1-3p, hsa-miR-155-5p, hsa-miR-148a-3p,
hsa-miR-152-3p, hsa-let-7f-5p, hsa-miR-877-3p, hsa-let-7a-5p, hsa-miR-149-5p, hsa-let-7b-5p, hsa-miR-16-5p, hsa-miR-30b-5p, hsa-miR-186-5p, hsa-miR-181a-5p, hsa-miR-615-3p, hsa-miR-210-3p, hsa-miR-590-3p
